hair follicle degeneration
Mus musculus, Mouse Genome Informatics, Mammalian Phenotype annotations of single-gene genotypes

a retrogressive impairment of function or destruction of the hair follicle

Identifier: MP:0003413
Parent terms: is a abnormal hair follicle morphology

Genes whose perturbation gives this phenotype (12):
- hl (hair loss): hl/hl PMID:13675267
- Cers4 (ceramide synthase 4): Cers4<tm1.1Kwi>/Cers4<tm1.1Kwi> PMID:24738593
- crhx (cryptothrix): crhx/crhx PMID:5556510
- Mpzl3 (myelin protein zero-like 3): Mpzl3<rc>/Mpzl3<rc> PMID:15482472
- Dsg4 (desmoglein 4): Dsg4<lah>/Dsg4<lah> PMID:8752833
- Krt17 (keratin 17): Krt17<tm1Cou>/Krt17<tm1Cou> PMID:12050118
- Hr (Hr, lysine demethylase and nuclear receptor corepressor): Hr<USP>/Hr<USP> PMID:15665986; Hr<rh-Y>/Hr<rh-Y> PMID:9832316; Hr<Tg5053Mm>/Hr<Tg5053Mm> PMID:8281013
- Gk5 (glycerol kinase 5): Gk5<m1Btlr>/Gk5<m1Btlr> PMID:28607088; Gk5<m2Btlr>/Gk5<m2Btlr> PMID:28607088; Gk5<m3Btlr>/Gk5<m3Btlr> PMID:28607088
- Dsc1 (desmocollin 1): Dsc1<tm1Dga>/Dsc1<tm1Dga> PMID:11714727
- Pfkl (phosphofructokinase, liver, B-type): Pfkl<tm1a(EUCOMM)Wtsi>/Pfkl<+> PMID:25340873
- Aars1 (alanyl-tRNA synthetase 1): Aars1<sti>/Aars1<sti> PMID:16906134
- Slc30a4 (solute carrier family 30 (zinc transporter), member 4): Slc30a4<lm>/Slc30a4<lm> PMID:619449
